GO term: regulation of insulin-like growth factor receptor signaling pathway
Species: Xenopus laevis
Database: Gene Ontology annotations
Description: Any process that modulates the frequency, rate or extent of insulin-like growth factor receptor signaling.
Identifier: GO:0043567
Synonyms: regulation of IGF receptor signaling pathway; regulation of IGF receptor signalling pathway; regulation of insulin-like growth factor receptor signalling pathway
Parent terms: is a regulation of signal transduction
Regulates: regulates insulin-like growth factor receptor signaling pathway
Aspect: biological process
Evidence codes: ISS sequence or structural similarity

Genes annotated directly (1):
- igfbp2.L (insulin like growth factor binding protein 2 L homeolog): acts upstream of or within, ISS
